# hydrogen peroxide catabolic process

Organism: Canis lupus familiaris
Source: Gene Ontology annotations
Aspect: biological process
Evidence codes: IBA biological aspect of ancestor; IEA electronic annotation

The chemical reactions and pathways resulting in the breakdown of hydrogen peroxide (H2O2).

Genes annotated directly (1):
- CAT (catalase): involved in, IEA; IBA

Genes annotated directly: involved in, IEA (14):
- HBA
- LPO (lactoperoxidase)
- LOC100855634 (hemoglobin subunit zeta-like)
- MPO (myeloperoxidase)
- PXDN (peroxidasin)
- HBQ1 (hemoglobin subunit theta 1)
- HBB
- PXDNL (peroxidasin like)
- APOA4 (apolipoprotein A4)
- EPX (eosinophil peroxidase)
- LOC609402 (hemoglobin subunit beta-like)
- HBM (hemoglobin subunit mu)
- A0A8I3NP28
- LOC485255 (hemoglobin subunit epsilon-2)

Genes annotated directly: involved in, IBA; IEA (12):
A0A8I3S5X5, PRDX1, GPX1, PRDX5, A0A8I3NXE5, PRDX2, A0A8I3PI24, A0A8I3N0Y4, PRDX3, PRDX4, A0A8I3NHE7, A0A8I3NJR8

Identifier: GO:0042744
Synonyms: H2O2 catabolic process; hydrogen peroxide breakdown; hydrogen peroxide catabolism; hydrogen peroxide degradation
Parent terms: is a catabolic process; is a hydrogen peroxide metabolic process
